L-glutamate catabolic process
Canis lupus familiaris, Gene Ontology annotations

The chemical reactions and pathways resulting in the breakdown of L-glutamate.

Identifier: GO:0006538
Synonyms: glutamate breakdown; glutamate catabolism; glutamate degradation; glutamic acid catabolic process; glutamic acid catabolism
Parent terms: is a glutamate metabolic process; is a amino acid catabolic process; is a dicarboxylic acid catabolic process; is a proteinogenic amino acid catabolic process
Aspect: biological process
Evidence codes: IBA biological aspect of ancestor; IEA electronic annotation

Genes annotated directly (4):
- A0A8I3Q2X4: involved in, IEA
- ALDH18A1 (aldehyde dehydrogenase 18 family member A1): involved in, IEA
- GLUD1 (glutamate dehydrogenase 1): involved in, IBA; IEA
- A0A8I3P3N0: involved in, IBA; IEA
